negative regulation of extracellular matrix assembly
Sus scrofa, Gene Ontology annotations

Any process that stops, prevents or reduces the frequency, rate or extent of extracellular matrix assembly.

Identifier: GO:1901202
Synonyms: down regulation of extracellular matrix assembly; down-regulation of extracellular matrix assembly; downregulation of extracellular matrix assembly
Parent terms: is a regulation of extracellular matrix assembly; is a negative regulation of extracellular matrix organization
Regulates: negatively regulates extracellular matrix assembly
Aspect: biological process
Evidence codes: IEA electronic annotation

Genes annotated directly (1):
- TGFBR3 (transforming growth factor beta receptor 3): involved in, IEA
